Organism: Caenorhabditis elegans
Source: Gene Ontology annotations
Aspect: molecular function
Evidence codes: IEA electronic annotation

Genes annotated directly (1):
- mboa-6 (Lysophospholipid acyltransferase 5): enables, IEA

GO term: 1-acylglycerophosphoethanolamine O-acyltransferase activity
Catalysis of the reaction: a 1-acyl-sn-glycero-3-phosphoethanolamine + an acyl-CoA = a 1,2-diacyl-sn-glycero-3-phosphoethanolamine + CoA.
Identifier: GO:0106262
Parent terms: is a acyltransferase activity, transferring groups other than amino-acyl groups
